Organism: Mus musculus
Source: Alliance of Genome Resources curated wild-type expression
Aspect: anatomical structure

Genes expressed here (6):
- Skil (SKI-like proto-oncogene): (TS21, RNA in situ) PMID:8834472
- Bmp4 (bone morphogenetic protein 4): (TS19, RNA in situ) PMID:12074550
- Spink1 (serine peptidase inhibitor, Kazal type 1): (TS20, knock-in reporter) PMID:18386042
- Fgf8 (fibroblast growth factor 8): (TS19, RNA in situ) PMID:12074550
- Pitx1 (paired-like homeodomain transcription factor 1): (TS21, RNA in situ) PMID:9186059
- Bmp7 (bone morphogenetic protein 7): (TS19, knock-in reporter) PMID:19159697

Structure: genital swelling of genital tubercle
Identifier: EMAPA:35377
Parent terms: part of genital tubercle
